cloaca development (GO:0035844)
Mus musculus, miEAA, GO Annotations indirect mature

microRNAs (3):
mmu-miR-136-5p, mmu-miR-181a-5p, mmu-miR-15a-5p
